GO0014850 response to muscle activity
Homo sapiens, miEAA, miRWalk GO mature

microRNAs (20):
- hsa-let-7b-5p
- hsa-miR-106b-3p
- hsa-miR-107
- hsa-miR-138-5p
- hsa-miR-18a-5p
- hsa-miR-192-5p
- hsa-miR-199b-5p
- hsa-miR-20a-5p
- hsa-miR-20b-5p
- hsa-miR-215-5p
- hsa-miR-23a-3p
- hsa-miR-26b-5p
- hsa-miR-335-5p
- hsa-miR-33a-5p
- hsa-miR-378a-5p
- hsa-miR-421
- hsa-miR-424-5p
- hsa-miR-425-3p
- hsa-miR-519c-3p
- hsa-miR-98-5p
